Organism: Pseudomonas aeruginosa PAO1
Source: Gene Ontology annotations
Aspect: biological process
Evidence codes: IBA biological aspect of ancestor; IEA electronic annotation

Genes annotated directly (2):
- glgB (1,4-alpha-glucan branching protein GlgB): involved in, IEA; IBA
- PA2165: involved in, IBA; IEA

GO term: glycogen biosynthetic process
The chemical reactions and pathways resulting in the formation of glycogen, a polydisperse, highly branched glucan composed of chains of D-glucose residues.
Identifier: GO:0005978
Synonyms: glycogen anabolism; glycogen biosynthesis; glycogen formation; glycogen synthesis
Parent terms: is a glycogen metabolic process; is a glucan biosynthetic process
